Set: Brain - Hypothalamus Male 50-59
Species: Homo sapiens
Database: Enrichr library GTEx Tissues V8 2023
Set type: genes expressed above or below average in a tissue or tissue sample
Resource: https://gtexportal.org/home/

Up-regulated or higher (100):
- SNCG (synuclein gamma)
- RTL1 (retrotransposon Gag like 1)
- CALB2 (calbindin 2)
- SLC17A6 (solute carrier family 17 member 6)
- TMEM114 (transmembrane protein 114)
- GABRG3 (gamma-aminobutyric acid type A receptor subunit gamma3)
- RND2 (Rho family GTPase 2)
- ECEL1 (endothelin converting enzyme like 1)
- INPP5F (inositol polyphosphate-5-phosphatase F)
- LUZP2 (leucine zipper protein 2)
- TUBB3 (tubulin beta 3 class III)
- PRDM13 (PR/SET domain 13)
- RTP5 (receptor transporter protein 5 (putative))
- ECE2 (endothelin converting enzyme 2)
- PCSK1 (proprotein convertase subtilisin/kexin type 1)
- KLHL1 (kelch like family member 1)
- RPE65 (retinoid isomerohydrolase RPE65)
- GABRQ (gamma-aminobutyric acid type A receptor subunit theta)
- SMIM10L2B (small integral membrane protein 10 like 2B)
- TMEM35A (transmembrane protein 35A)
- CNGB1 (cyclic nucleotide gated channel subunit beta 1)
- PCDH19 (protocadherin 19)
- PCDH11Y (protocadherin 11 Y-linked)
- CBLN4 (cerebellin 4 precursor)
- VWC2L (von Willebrand factor C domain containing 2 like)
- VAT1L (vesicle amine transport 1 like)
- DNER (delta/notch like EGF repeat containing)
- ZBTB8B (zinc finger and BTB domain containing 8B)
- SLC6A11 (solute carrier family 6 member 11)
- ZCCHC12 (zinc finger CCHC-type containing 12)
- CALCB (calcitonin related polypeptide beta)
- GRIN3A (glutamate ionotropic receptor NMDA type subunit 3A)
- TMEM196 (transmembrane protein 196)
- NXPH1 (neurexophilin 1)
- ADCYAP1 (adenylate cyclase activating polypeptide 1)
- GRIK1 (glutamate ionotropic receptor kainate type subunit 1)
- VSTM5 (V-set and transmembrane domain containing 5)
- SCN9A (sodium voltage-gated channel alpha subunit 9)
- MAGEL2 (MAGE family member L2)
- DLX1 (distal-less homeobox 1)
- PABPC1L2B (poly(A) binding protein cytoplasmic 1 like 2B)
- CTXN2 (cortexin 2)
- OPRK1 (opioid receptor kappa 1)
- VGF (VGF nerve growth factor inducible)
- GLRA2 (glycine receptor alpha 2)
- GSX1 (GS homeobox 1)
- NAP1L5 (nucleosome assembly protein 1 like 5)
- TMEM17 (transmembrane protein 17)
- ERAS (ES cell expressed Ras)
- SCG2 (secretogranin II)
- FEZF1 (FEZ family zinc finger 1)
- PNMA2 (PNMA family member 2)
- NAP1L3 (nucleosome assembly protein 1 like 3)
- CXXC4 (CXXC finger protein 4)
- PABPC1L2A (poly(A) binding protein cytoplasmic 1 like 2A)
- SEZ6L (seizure related 6 homolog like)
- DIRAS3 (DIRAS family GTPase 3)
- TACR3 (tachykinin receptor 3)
- SYNGR3 (synaptogyrin 3)
- LHX5 (LIM homeobox 5)
- NGB (neuroglobin)
- ACHE (acetylcholinesterase (Yt blood group))
- CSMD3 (CUB and Sushi multiple domains 3)
- GRM7 (glutamate metabotropic receptor 7)
- RAB3B (RAB3B, member RAS oncogene family)
- KISS1R (KISS1 receptor)
- PRDM12 (PR/SET domain 12)
- CALCR (calcitonin receptor)
- AVP (arginine vasopressin)
- GABRA3 (gamma-aminobutyric acid type A receptor subunit alpha3)
- CALY (calcyon neuron specific vesicular protein)
- MC4R (melanocortin 4 receptor)
- GRIN2D (glutamate ionotropic receptor NMDA type subunit 2D)
- SCN3A (sodium voltage-gated channel alpha subunit 3)
- NPSR1 (neuropeptide S receptor 1)
- FNDC9 (fibronectin type III domain containing 9)
- INSM2 (INSM transcriptional repressor 2)
- SOX1 (SRY-box transcription factor 1)
- AIRE (autoimmune regulator)
- B4GAT1 (beta-1,4-glucuronyltransferase 1)
- FOXB1 (forkhead box B1)
- SMIM18 (small integral membrane protein 18)
- LY6H (lymphocyte antigen 6 family member H)
- SST (somatostatin)
- PNMA5 (PNMA family member 5)
- PLPP4 (phospholipid phosphatase 4)
- HCRTR2 (hypocretin receptor 2)
- GLRA1 (glycine receptor alpha 1)
- B3GAT2 (beta-1,3-glucuronyltransferase 2)
- RAB3C (RAB3C, member RAS oncogene family)
- SOX11 (SRY-box transcription factor 11)
- SMIM17 (small integral membrane protein 17)
- ANKRD34C (ankyrin repeat domain 34C)
- HCRT (hypocretin neuropeptide precursor)
- PIRT (phosphoinositide interacting regulator of transient receptor potential channels)
- PEG3 (paternally expressed 3)
- HAP1 (huntingtin associated protein 1)
- SOX14 (SRY-box transcription factor 14)
- LRRC55 (leucine rich repeat containing 55)
- TMEM255A (transmembrane protein 255A)
